Organism: Homo sapiens
Source: Harmonizome dataset HMDB Metabolites of Enzymes
Set type: metabolite
Association: protein-metabolite associations by manual literature curation
Measurement: association by literature curation

Genes (34):
- APOA1 (apolipoprotein A1)
- APOA4 (apolipoprotein A4)
- APOA5 (apolipoprotein A5)
- APOB (apolipoprotein B)
- APOC3 (apolipoprotein C3)
- APOE (apolipoprotein E)
- CD36 (CD36 molecule (CD36 blood group))
- CEL (carboxyl ester lipase)
- CES1 (carboxylesterase 1)
- CETP (cholesteryl ester transfer protein)
- CPT1A (carnitine palmitoyltransferase 1A)
- CPT1B (carnitine palmitoyltransferase 1B)
- CPT2 (carnitine palmitoyltransferase 2)
- DGAT1 (diacylglycerol O-acyltransferase 1)
- DGAT2 (diacylglycerol O-acyltransferase 2)
- LIPA (lipase A, lysosomal acid type)
- LIPC (lipase C, hepatic type)
- LIPE (lipase E, hormone sensitive type)
- LIPF (lipase F, gastric type)
- LIPG (lipase G, endothelial type)
- LPL (lipoprotein lipase)
- MGLL (monoglyceride lipase)
- MOGAT1 (monoacylglycerol O-acyltransferase 1)
- MOGAT2 (monoacylglycerol O-acyltransferase 2)
- MOGAT3 (monoacylglycerol O-acyltransferase 3)
- MTTP (microsomal triglyceride transfer protein)
- P4HB (prolyl 4-hydroxylase subunit beta)
- PLB1 (phospholipase B1)
- PNLIP (pancreatic lipase)
- PNLIPRP1 (pancreatic lipase related protein 1)
- PNLIPRP2 (pancreatic lipase related protein 2 (gene/pseudogene))
- PNPLA3 (patatin like domain 3, 1-acylglycerol-3-phosphate O-acyltransferase)
- PNPLA4 (patatin like domain 4, phospholipase and triacylglycerol lipase)
- SLC27A1 (solute carrier family 27 member 1)

Set: TG(18:3(6Z,9Z,12Z)/22:2(13Z,16Z)/22:5(7Z,10Z,13Z,16Z,19Z))
Link: http://www.hmdb.ca/metabolites/HMDB53136
